Organism: Rattus norvegicus
Source: Gene Ontology annotations
Aspect: molecular function
Evidence codes: IDA direct assay; ISO sequence orthology

Genes annotated directly (1):
- Aqp8 (aquaporin 8): enables, IDA PMID:15948717; IDA PMID:15988592; IDA PMID:23299935; ISO

GO term: methylammonium channel activity
Enables the energy-independent facilitated diffusion of methylammonium through a transmembrane aqueous pore or channel. Methylammonium is CH3NH2.
Identifier: GO:0015264
Parent terms: is a methylammonium transmembrane transporter activity; is a channel activity
